Organism: Sus scrofa
Source: Gene Ontology annotations
Aspect: cellular component
Evidence codes: IEA electronic annotation

Genes annotated directly (1):
- MRGBP (MRG domain binding protein): part of, IEA

Further genes annotated to more specific terms (19):
- YEATS2 (YEATS domain containing 2)
- KAT8
- ACTE1 (actin epsilon 1)
- EPC2 (enhancer of polycomb homolog 2)
- ING3 (inhibitor of growth family member 3)
- MORF4L2 (mortality factor 4 like 2)
- BRD8 (bromodomain containing 8)
- DMAP1 (DNA methyltransferase 1 associated protein 1)
- EP400 (E1A binding protein p400)
- MEAF6 (MYST/Esa1 associated factor 6)
- ACTB (actin beta)
- VPS72 (vacuolar protein sorting 72 homolog)
- MBTD1 (mbt domain containing 1)
- YEATS4 (YEATS domain containing 4)
- ACTL6A (actin like 6A)
- ACTL8 (actin like 8)
- ACTBL2 (actin beta like 2)
- EPC1 (enhancer of polycomb homolog 1)
- KAT5

GO term: H4/H2A histone acetyltransferase complex
A multisubunit complex that catalyzes the acetylation of histones H4 and H2A.
Identifier: GO:0043189
Synonyms: H4/H2A HAT complex
Parent terms: is a H4 histone acetyltransferase complex
Child terms with annotated genes: NuA4 histone acetyltransferase complex (20)
